Organism: Homo sapiens
Source: GenCC gene-disease validity submissions

Genes (1):
- OPN1SW (opsin 1, short wave sensitive): limited (autosomal dominant, Ambry Genetics); strong (autosomal dominant, Labcorp Genetics (formerly Invitae)) PMID:1386496 PMID:1531728; supportive (autosomal dominant, Orphanet) PMID:1386496 PMID:1531728; strong (autosomal dominant, PanelApp Australia) PMID:1531728 PMID:2937147

Disease: blue color blindness
Identifier: MONDO:0008610
